# cellular response to molecule of bacterial origin

Organism: Arabidopsis thaliana
Source: Gene Ontology annotations
Aspect: biological process
Evidence codes: IBA biological aspect of ancestor; IDA direct assay; IEP expression pattern; IMP mutant phenotype

Any process that results in a change in state or activity of a cell (in terms of movement, secretion, enzyme production, gene expression, etc.) as a result of a stimulus by molecules of bacterial origin such as peptides derived from bacterial flagellin.

Genes annotated directly (7):
- HK5 (histidine kinase 5): involved in, IMP PMID:18560512
- LYK4 (protein kinase family protein / peptidoglycan-binding LysM domain-containing protein): involved in, IEP PMID:22744984; IBA
- SARD1 (Calmodulin binding protein-like protein): involved in, IDA PMID:21615571; IDA PMID:23153277
- CERK1 (chitin elicitor receptor kinase 1): involved in, IEP PMID:22744984
- AT2G33550 (Homeodomain-like superfamily protein): involved in, IDA PMID:25770109
- CBP60G (Cam-binding protein 60-like G): involved in, IDA PMID:23153277
- PCAP1 (plasma-membrane associated cation-binding protein 1): involved in, IEP PMID:17264065

Further genes annotated to more specific terms (4):
AT3G28690, SD1-29, AT3G01300, AT5G15080

Identifier: GO:0071219
Synonyms: cellular response to bacteria associated molecule; cellular response to bacterial associated molecule; cellular response to bacterium associated molecule
Parent terms: is a response to molecule of bacterial origin; is a cellular response to biotic stimulus
Child terms with annotated genes: cellular response to lipopolysaccharide (4)
